Organism: Homo sapiens
Source: GenCC gene-disease validity submissions

Genes (1):
- ACVRL1 (activin A receptor like type 1): definitive (autosomal dominant, ClinGen) PMID:8640225 PMID:9245985; strong (autosomal dominant, Genomics England PanelApp); strong (autosomal dominant, Labcorp Genetics (formerly Invitae)) PMID:10716993 PMID:10946360; definitive (autosomal dominant, G2P) PMID:8640225; 1 more

Disease: telangiectasia, hereditary hemorrhagic, type 2
Identifier: MONDO:0010880
